Organism: Xenopus tropicalis
Source: Gene Ontology annotations
Aspect: cellular component
Evidence codes: IBA biological aspect of ancestor

Genes annotated directly (1):
- arc (activity-regulated cytoskeleton-associated protein): is active in, IBA

GO term: virus-like capsid
A protein coat that surrounds nucleic acid to form a structure similar to a virus capsid. Virus-like capsids are non-infectious and are encoded by endogenous (non-viral) genes. Fly and tetrapod Arc (ancestrally-related to retrotransposon Gag) are examples of proteins that can self-assemble into capsid-like structures which encapsulate Arc mRNA and mediate the intercellular transmission of RNA.
Identifier: GO:0170047
Parent terms: is a cellular anatomical structure
